# impaired left ventricular function

Organism: Homo sapiens
Source: Harmonizome dataset GWASdb SNP-Phenotype Associations
Set type: phenotype
Association: gene-phenotype associations by manual GWAS curation
Measurement: genetic association by data aggregation from genome-wide association and other genetic association studies

Genes (20):
- NCAM1 (neural cell adhesion molecule 1)
- CERS6 (ceramide synthase 6)
- PKD1L3 (polycystin 1 like 3, transient receptor potential channel interacting)
- EXT1 (exostosin glycosyltransferase 1)
- NTRK2 (neurotrophic receptor tyrosine kinase 2)
- ADAMTS14 (ADAM metallopeptidase with thrombospondin type 1 motif 14)
- DLC1 (DLC1 Rho GTPase activating protein)
- CD36 (CD36 molecule (CD36 blood group))
- PRKCE (protein kinase C epsilon)
- FMN2 (formin 2)
- ABL2 (ABL proto-oncogene 2, non-receptor tyrosine kinase)
- EGFLAM (EGF like, fibronectin type III and laminin G domains)
- CCN4 (cellular communication network factor 4)
- MORC1 (MORC family CW-type zinc finger 1)
- NRG1 (neuregulin 1)
- MTDH (metadherin)
- MEST (mesoderm specific transcript)
- LAMA1 (laminin subunit alpha 1)
- SCD5 (stearoyl-CoA desaturase 5)
- CLINT1 (clathrin interactor 1)

Link: http://jjwanglab.org/gwasdb/gwasdb2/gwasdb2/go_trait/HP:0005162
